Organism: Homo sapiens
Source: Enrichr library Rare Diseases AutoRIF Gene Lists
Set type: genes associated with a disease
Resource: https://amp.pharm.mssm.edu/geneshot/

Genes (51):
- APC (APC regulator of Wnt signaling pathway)
- AQP5 (aquaporin 5)
- BIK (BCL2 interacting killer)
- BPI (bactericidal permeability increasing protein)
- C3 (complement C3)
- CAST (calpastatin)
- CFP (complement factor properdin)
- CPM (carboxypeptidase M)
- DAO (D-amino acid oxidase)
- DSG1 (desmoglein 1)
- FAP (fibroblast activation protein alpha)
- FLG (filaggrin)
- FZD6 (frizzled class receptor 6)
- GJB6 (gap junction protein beta 6)
- GLI1 (GLI family zinc finger 1)
- GLI2 (GLI family zinc finger 2)
- HEBP1 (heme binding protein 1)
- INA (internexin neuronal intermediate filament protein alpha)
- KRT1 (keratin 1)
- KRT10 (keratin 10)
- KRT16 (keratin 16)
- KRT17 (keratin 17)
- KRT18 (keratin 18)
- KRT2 (keratin 2)
- KRT20 (keratin 20)
- KRT5 (keratin 5)
- KRT6A (keratin 6A)
- KRT6B (keratin 6B)
- KRT6C (keratin 6C)
- KRT71 (keratin 71)
- KRT75 (keratin 75)
- LAT (linker for activation of T cells)
- MAL (mal, T cell differentiation protein (MAL blood group))
- MBTPS2 (membrane bound transcription factor peptidase, site 2)
- MTOR (mechanistic target of rapamycin kinase)
- NEB (nebulin)
- NFE2L2 (NFE2 like bZIP transcription factor 2)
- NONO (non-POU domain containing octamer binding)
- PALM (paralemmin)
- PKD2 (polycystin 2, transient receptor potential cation channel)
- POGLUT1 (protein O-glucosyltransferase 1)
- PTK2 (protein tyrosine kinase 2)
- RACK1 (receptor for activated C kinase 1)
- RECQL4 (RecQ like helicase 4)
- REN (renin)
- SLURP1 (secreted LY6/PLAUR domain containing 1)
- SRI (sorcin)
- STAT1 (signal transducer and activator of transcription 1)
- TRIO (trio Rho guanine nucleotide exchange factor)
- TRPV3 (transient receptor potential cation channel subfamily V member 3)
- UCHL1 (ubiquitin C-terminal hydrolase L1)

Gene list: Pachyonychia congenita
